Disease: essential fructosuria
Species: Danio rerio
Database: Alliance of Genome Resources disease annotations
Description: A carbohydrate metabolic disorder characterized by elevated fructose levels in the blood and urine following ingestion of fructose and related sugars that has material basis in homozygous or compound heterozygous mutation in KHK on chromosome 2p23.3.
Identifier: DOID:0111680
Synonyms: Essential benign fructosuria; fructokinase deficiency; Fructosuria; Hepatic fructokinase deficiency; Ketohexokinase deficiency
Parent terms: is a autosomal recessive disease; is a Fructose Metabolism, Inborn Errors
Evidence codes: IEA electronic annotation

Associated genes (1):
- khk (ketohexokinase): implicated via orthology, IEA based on KHK (Hsa)
